Organism: Homo sapiens
Source: Enrichr library DisGeNET
Set type: genes associated with a disease
Resource: https://www.disgenet.org

Genes (106):
ABCB6, ABCC1, ACP5, ACSBG1, ADA, ALKBH3, ANXA1, ANXA5, B3GAT1, BCL2, BRAF, BTK, CCL4, CCND1, CD160, CD19, CD22, CD27, CD40, CD44, CD79B, CDKN1B, CDKN2A, CDKN2B, CIB1,
CPAT1, CXCL8, CXCR3, DBR1, DOK2, ENC1, ENPP1, EPHB2, ERBB2, FCRL5, FLT3, GDF1, GNA15, GRAP2, GSTP1, HEXB, HLA-DRB1, HMGCL, IFNA1, IFNA13, IFNG, IFNL3, IGH, IGHV3-21, IGHV3-30,
IGHV3-33, IGHV3-69-1, IGHV3OR16-7, IGHV4-34, IGLJ3, IL10, IL1A, IL1B, IL2, IL2RA, IL3RA, IL4, IL6, ISG20, ITGAX, ITGB2, ITK, KRT20, LBR, LGALS1, LOC102723407, LTA, LTBR, MAP2K1, MAP2K7,
MAPK1, MARCKSL1, MS4A1, NCAM1, NDUFAB1, NOTCH2, PCAT1, PIK3CA, PIK3CB, PIK3CD, PIK3CG, PPP1R13L, PRAME, RAF1, RAPH1, RHOH, RNH1, SERPINA5, SHC3, SKAP1, SOX11, SYN2, SYNJ2, TBX21, TGFB1,
TNF, TNFRSF13C, TP53, TRBV20OR9-2, WLS, ZHX2

Set: Hairy Cell Leukemia
